Gene set: FOLLICULAR LYMPHOMA IMMUNE RESPONSE2
Species: Homo sapiens
Database: SignatureDB (Staudt laboratory)

Genes (23):
- SOWAHC
- BLVRA
- C1QA
- C1QB
- C3AR1
- C4A
- PXDC1
- DHRS3
- DUSP3
- F8
- FCGR1A
- GPRC5B
- HERC5
- HOXD8
- LGMN
- ME1
- MITF
- IRAG1
- NDN
- OASL
- PELO
- SCARB2
- TLR5
